# GW607049C

Organism: Homo sapiens
Source: Probes & Drugs

Targets (6):
- PIK3CB (phosphatidylinositol-4,5-bisphosphate 3-kinase catalytic subunit beta): inhibitor; biochemical pActivity 5.96
- TEK (TEK receptor tyrosine kinase): biochemical pActivity 8.0; cellular pActivity 7.12
- KDR (kinase insert domain receptor): biochemical pActivity 8.0
- RIOK2 (RIO kinase 2): inhibitor; biochemical pActivity 5.84
- MARK4 (microtubule affinity regulating kinase 4): inhibitor; biochemical pActivity 5.71
- MAPK10 (mitogen-activated protein kinase 10): inhibitor; biochemical pActivity 5.81
